Disease: metabolic acidosis
Species: Homo sapiens
Database: Alliance of Genome Resources disease annotations
Description: An acquired metabolic disease that characterized by excessive production of acid.
Identifier: DOID:0050758
Synonyms: metabolic acidoses
Parent terms: is a acquired metabolic disease; is a Acidoses
Child terms with annotated genes: diabetic ketoacidosis (3); lactic acidosis (17)
Evidence codes: IEA electronic annotation

Associated genes (8):
- DAB2 (DAB adaptor protein 2): marker via orthology, IEA based on Dab2 (Rno)
- EDN1 (endothelin 1): implicated via orthology, IEA based on Edn1 (Rno)
- KCNJ16 (potassium inwardly rectifying channel subfamily J member 16): implicated via orthology, IEA based on Kcnj16 (Rno)
- MYH9 (myosin heavy chain 9): marker via orthology, IEA based on Myh9 (Rno)
- RHCG (Rh family C glycoprotein): marker via orthology, IEA based on Rhcg (Rno)
- RUNX2 (RUNX family transcription factor 2): marker via orthology, IEA based on Runx2 (Rno)
- SLC38A3 (solute carrier family 38 member 3): marker via orthology, IEA based on Slc38a3 (Rno)
- SLC4A1 (solute carrier family 4 member 1 (Diego blood group)): marker via orthology, IEA based on Slc4a1 (Rno)

Further genes annotated to more specific terms (20):
- AQP2 (aquaporin 2)
- BCS1L (BCS1 ubiquinol-cytochrome c reductase complex chaperone)
- DLAT (dihydrolipoamide S-acetyltransferase)
- DLD (dihydrolipoamide dehydrogenase)
- ISCU (iron-sulfur cluster assembly enzyme)
- LYRM7 (LYR motif containing 7)
- MPC1 (mitochondrial pyruvate carrier 1)
- MRPS16 (mitochondrial ribosomal protein S16)
- MT-ND6 (mitochondrially encoded NADH dehydrogenase 6)
- PAX4 (paired box 4)
- PNPLA8 (patatin like domain 8, phospholipase A2)
- PYGL (glycogen phosphorylase L)
- SERPINA7 (serpin family A member 7)
- SLC25A31 (solute carrier family 25 member 31)
- SLC25A4 (solute carrier family 25 member 4)
- SLC25A5 (solute carrier family 25 member 5)
- SLC25A6 (solute carrier family 25 member 6)
- SUCLG1 (succinate-CoA ligase GDP/ADP-forming subunit alpha)
- TRMT5 (tRNA methyltransferase 5)
- TSFM (Ts translation elongation factor, mitochondrial)
